ZNF316 (zinc finger protein 316)
Homo sapiens, ChEA3 tissue library, fibroblast

Content: genes co-expressed with the factor in samples of this tissue

Co-expressed genes (300):
TAOK2 PPP1R9B FKBP8 SBF1 TMEM259 IRF2BP1 GAK ZSWIM8 EVI5L PKN1 LONP1 STRN4 RNF40 UPF1 PPP1R12C KIFC2 ACAP3 SENP3 LEMD2 ZBTB7B KDM5C GRK2 SIN3B STK11 PITPNM1
MLLT6 SUPT5H FBXL19 SCAF1 CENPB CALM3 ZNF787 PKD1 MIB2 ARFGAP1 CIC ZNF598 NUMA1 AGPAT3 SPTAN1 REXO1 SLC4A2 ZNF512B WRNIP1 CLCN7 AP2A1 EEF2 AP3D1 ADD1 SNRNP70
BAG6 ATXN7L3 GNA11 OGFR RABL6 BRSK1 NEURL4 THRA DNAJB2 RAB11FIP3 GPSM1 MAP3K10 DNAJC5 U2AF2 DLG4 DTX3 ZNF205 CEP170B TMEM250 DVL1 FAM171A2 SMG5 ZBTB4 DAPK3 ABHD17A
ZC3H7B TBKBP1 CDC42BPB GDI1 GIPC1 USF2 SYMPK TNK2 MAPK8IP3 PHRF1 LRP3 RP11-958N24.1 MLLT1 TLE5 CAPN15 OTUD5 PIP4K2B SCRIB ANAPC2 EXOC7 PPP6R2 GBF1 INPPL1 MEGF8 LSM14B
PKD1P1 MAZ ARHGEF18 ZNF777 AKT1 ORMDL3 CLUH PI4KA CACTIN USP20 ZFTRAF1 INTS1 SLC38A10 RAB35 GTF3C1 CMTR1 MFN2 SLC39A7 FZR1 NELFB CSNK1G2 PPP1R37 DYNC1H1 GNB1 ADGRB2
RPTOR BTBD2 CLPTM1 SH3GLB2 RING1 UBXN6 ZNF653 NSMF ZNF282 ZNF865 ABR SBNO2 BAHD1 AKAP8L FBRS MAP7D1 GNB2 HDAC5 PPP2R5B MPRIP FAM168B ATRN TNRC18 ZNF646 HMGXB3
PWWP2B SUPT6H CIRBP MINK1 BRF1 REPIN1 EIF4H GLYR1 PPP6R1 CTB-50L17.10 CTDP1 ZZEF1 PRKCSH GTPBP1 ZBTB22 GNAS AP2A2 NBL1 RUSF1 PTPA SNPH DGCR2 UBN1 MGRN1 FXR2
ANXA6 C15orf62 SUGP2 WDR81 HNRNPUL2-BSCL2 APBB1 CNOT12 HLA-A LLGL1 VPS13D PIK3R2 WDTC1 CLIP2 SLC22A17 HDLBP SCAP SMCR8 IP6K1 KLC2 ESRRA EMILIN1 GRINA PLEKHM2 HDAC10 PFKL
SDF4 SLC66A2 USP19 APP ERF WDR82 ATF4 KBTBD11 ARL8A ARHGEF11 LAMP1 MTA2 FLYWCH1 TSC22D4 FSCN1 DUSP8 PGAP6 TRAF7 GSK3A CCDC106 HIC1 HR RNF187 ATP9A DGKZ
MAFK DHX30 TOM1L2 ARAP1 APH1A EHBP1L1 TMEM63B TMEM240 DHX38 BLTP2 RPS6KA4 FAM219A PLXNA1 RP11-1212A22.1 KLF16 PLXNB2 BBC3 RAI1 DDX23 RARA PACS2 UBTF SH3GL1 MOGS SEC61A1
NUCB1 EIF4G1 ARHGEF25 SCRN1 GTF2F1 SYDE1 EPN1 TRAPPC10 SART1 PNPLA6 PEX5 ABCA2 PIP5K1C VOPP1 USP5 TBC1D10B MGAT4B CLSTN1 RRBP1 LDB1 MTSS2 GNL1 CHPF2 WIZ CHD4
SLC23A2 AMBRA1 CHD3 ZBTB47 DDB1 MYO9B PRRC2A BRD1 SLC12A4 FAM168A ADCY6 DIDO1 LZTS2 H1-10 MED24 MAST2 AKT1S1 FKBP10 PRRC2B CBARP RXRB MRC2 PSMD3 TYK2 HGS
